GO term: proline dipeptidase activity
Species: Macaca mulatta
Database: Gene Ontology annotations
Description: Catalysis of the reaction: H2O + a dipeptide with proline at the C-terminal = L-proline + a standard alpha amino acid.
Identifier: GO:0102009
Parent terms: is a dipeptidase activity
Aspect: molecular function
Evidence codes: IEA electronic annotation

Genes annotated directly (1):
- PEPD (peptidase D): enables, IEA
